STAT1 (part 1 of 4)
Homo sapiens, Harmonizome dataset ENCODE Transcription Factor Targets

signal transducer and activator of transcription 1, 91kDa. The protein encoded by this gene is a member of the STAT protein family. In response to cytokines and growth factors, STAT family members are phosphorylated by the receptor associated kinases, and then form homo- or heterodimers that translocate to the cell nucleus where they act as transcription activators. This protein can be activated by various ligands including interferon-alpha, interferon-gamma, EGF, PDGF and IL6. This protein mediates the expression of a variety of genes, which is thought to be important for cell viability in response to different cell stimuli and pathogens. Two alternatively spliced transcript variants encoding distinct isoforms have been described. [provided by RefSeq, Jul 2008] (NCBI Entrez Gene Database, 6772)

Link: http://www.ncbi.nlm.nih.gov/gene/6772
Set type: transcription factor
Association: target gene-transcription factor associations by binding of transcription factor near transcription start site of gene
Measurement: transcription factor DNA-binding by ChIP-seq

Genes (10895):
A2M, A4GALT, AAAS, AAGAB, AAK1, AAMDC, AAMP, AANAT, AAR2, AARS1, AARS2, AARSD1, AASDH, AASDHPPT, AASS, AATF, ABAT, ABCA11P, ABCA12, ABCA15P, ABCA17P, ABCA2, ABCA3, ABCA5, ABCA7,
ABCB10, ABCB4, ABCB6, ABCB7, ABCB8, ABCB9, ABCC1, ABCC10, ABCC4, ABCC5, ABCD1, ABCD2, ABCD3, ABCD4, ABCE1, ABCF2, ABCF3, ABHD1, ABHD10, ABHD11, ABHD12, ABHD13, ABHD14A, ABHD14A-ACY1, ABHD14B,
ABHD15, ABHD17B, ABHD17C, ABHD18, ABHD2, ABHD3, ABHD4, ABHD5, ABHD6, ABHD8, ABI1, ABI2, ABI3, ABITRAM, ABL1, ABLIM1, ABLIM2, ABR, ABRACL, ABRAXAS1, ABRAXAS2, ABT1, ABTB1, ABTB2, ACAA1,
ACAA2, ACACA, ACAD10, ACAD11, ACAD8, ACAD9, ACADM, ACADS, ACADSB, ACADVL, ACAP1, ACAP2, ACAP3, ACAT1, ACAT2, ACBD3, ACBD4, ACBD5, ACBD6, ACCS, ACD, ACE, ACER2, ACER3, ACHE,
ACIN1, ACKR3, ACLY, ACO1, ACO2, ACOT13, ACOT2, ACOT4, ACOT7, ACOT8, ACOX1, ACOX3, ACP1, ACP2, ACP3, ACP5, ACP6, ACSF2, ACSF3, ACSL1, ACSL3, ACSL4, ACSL5, ACSM3, ACSS1,
ACSS2, ACTA2, ACTB, ACTG1, ACTL10, ACTL6A, ACTMAP, ACTN1, ACTN3, ACTN4, ACTR10, ACTR1A, ACTR1B, ACTR2, ACTR3, ACTR3B, ACTR3C, ACTR5, ACTR6, ACTR8, ACVR2A, ACVR2B, ACY1, ACYP1, ACYP2,
ADA, ADAM10, ADAM15, ADAM17, ADAM19, ADAM22, ADAM9, ADAMTS6, ADAMTSL2, ADAMTSL3, ADAP2, ADAR, ADARB1, ADARB2, ADAT1, ADAT2, ADAT3, ADCK1, ADCK2, ADCK5, ADCY4, ADCY9, ADD1, ADGRA3, ADGRB2,
ADGRE5, ADGRF3, ADGRG5, ADGRL1, ADH5, ADH6, ADHFE1, ADI1, ADIPOR1, ADIPOR2, ADIRF, ADISSP, ADK, ADM, ADNP, ADNP2, ADO, ADORA2A, ADPGK, ADPRH, ADPRM, ADPRS, ADRA2A, ADRA2B, ADRB2,
ADRM1, ADSL, ADSS2, AEBP2, AEN, AFDN, AFDN-DT, AFF1, AFF4, AFG1L, AFG2A, AFG2B, AFG3L2, AFMID, AFTPH, AGA, AGAP11, AGAP2, AGAP3, AGBL2, AGBL3, AGBL5, AGFG1, AGFG2, AGGF1,
AGK, AGL, AGO1, AGO2, AGO3, AGPAT1, AGPAT2, AGPAT3, AGPAT4, AGPAT5, AGPS, AGRN, AGTPBP1, AGTRAP, AHCTF1, AHCY, AHCYL1, AHCYL2, AHDC1, AHI1, AHI1-DT, AHNAK, AHNAK2, AHR, AHSA1,
AHSA2P, AHSG, AICDA, AIDA, AIFM1, AIFM2, AIG1, AIM2, AIMP1, AIMP2, AIP, AIPL1, AIRIM, AJM1, AJUBA, AK2, AK3, AK4, AK7, AK8, AK9, AKAP1, AKAP10, AKAP11, AKAP13,
AKAP17A, AKAP5, AKAP7, AKAP8, AKAP8L, AKAP9, AKIP1, AKIRIN1, AKIRIN2, AKR1A1, AKR1B1, AKR1B15, AKR7A2, AKT1, AKT1S1, AKT2, AKTIP, ALAD, ALAS1, ALCAM, ALDH16A1, ALDH18A1, ALDH1B1, ALDH3A2, ALDH4A1,
ALDH5A1, ALDH6A1, ALDH9A1, ALDOA, ALDOC, ALG1, ALG10, ALG10B, ALG11, ALG12, ALG13, ALG14, ALG2, ALG3, ALG5, ALG6, ALG8, ALG9, ALK, ALKBH1, ALKBH2, ALKBH3, ALKBH4, ALKBH5, ALKBH6,
ALKBH7, ALKBH8, ALMS1, ALOX5, ALOXE3, ALPK1, ALS2, ALYREF, AMACR, AMD1, AMDHD1, AMDHD2, AMER1, AMFR, AMIGO1, AMIGO2, AMIGO3, AMMECR1L, AMN1, AMOT, AMPD2, AMZ2, AMZ2P1, ANAPC1, ANAPC10,
ANAPC11, ANAPC13, ANAPC15, ANAPC16, ANAPC2, ANAPC4, ANAPC5, ANAPC7, ANG, ANGEL1, ANGEL2, ANGPTL1, ANGPTL5, ANGPTL6, ANK2, ANKAR, ANKFY1, ANKHD1, ANKHD1-EIF4EBP3, ANKIB1, ANKLE1, ANKMY1, ANKMY2, ANKRA2, ANKRD10,
ANKRD11, ANKRD12, ANKRD13A, ANKRD13B, ANKRD13C, ANKRD13C-DT, ANKRD13D, ANKRD16, ANKRD17, ANKRD24, ANKRD26, ANKRD27, ANKRD28, ANKRD29, ANKRD30BL, ANKRD31, ANKRD33B, ANKRD34A, ANKRD35, ANKRD36, ANKRD36B, ANKRD37, ANKRD39, ANKRD40, ANKRD42,
ANKRD44, ANKRD45, ANKRD46, ANKRD49, ANKRD50, ANKRD52, ANKRD54, ANKRD6, ANKRD65, ANKRD9, ANKS1A, ANKS3, ANKZF1, ANLN, ANO10, ANO5, ANO6, ANO8, ANP32A, ANP32B, ANP32E, ANTKMT, ANTXR2, ANXA11, ANXA2,
ANXA2P2, ANXA2R, ANXA3, ANXA4, ANXA5, ANXA6, ANXA7, AOPEP, AP1AR, AP1B1, AP1G1, AP1G2, AP1M1, AP1S1, AP1S2, AP1S3, AP2A1, AP2A2, AP2B1, AP2M1, AP2S1, AP3B1, AP3B2, AP3D1, AP3M1,
AP3M2, AP3S1, AP3S2, AP4B1, AP4E1, AP4M1, AP4S1, AP5M1, AP5S1, AP5Z1, APAF1, APBA1, APBA3, APBB1IP, APBB2, APBB3, APC, APEH, APEX1, APEX2, APH1A, APH1B, API5, APIP, APLF,
APLP2, APMAP, APOA1, APOA5, APOB, APOBEC3B, APOBEC3C, APOBEC3H, APOBR, APOC1, APOC4, APOC4-APOC2, APOL1, APOL2, APOL6, APOLD1, APOM, APOO, APOOL, APP, APPBP2, APPL1, APPL2, APRT, APTX,
AQP11, AQR, ARAF, ARAP1, ARAP2, ARB2A, ARB2BP, ARCN1, AREL1, ARF1, ARF3, ARF4, ARF5, ARF6, ARFGAP1, ARFGAP2, ARFGAP3, ARFGEF1, ARFGEF2, ARFIP1, ARFIP2, ARFRP1, ARG2, ARGLU1, ARHGAP1,
ARHGAP10, ARHGAP11A, ARHGAP11B, ARHGAP12, ARHGAP15, ARHGAP17, ARHGAP18, ARHGAP19, ARHGAP19-SLIT1, ARHGAP21, ARHGAP22, ARHGAP25, ARHGAP26, ARHGAP30, ARHGAP31, ARHGAP33, ARHGAP4, ARHGAP42, ARHGAP44, ARHGAP45, ARHGAP5, ARHGAP5-AS1, ARHGAP9, ARHGDIA, ARHGDIB,
ARHGEF1, ARHGEF11, ARHGEF12, ARHGEF16, ARHGEF17, ARHGEF18, ARHGEF2, ARHGEF25, ARHGEF28, ARHGEF39, ARHGEF40, ARHGEF6, ARID1A, ARID1B, ARID2, ARID3A, ARID3B, ARID4A, ARID4B, ARID5A, ARID5B, ARIH1, ARIH2, ARIH2OS, ARK2N,
ARL1, ARL10, ARL11, ARL13B, ARL14EP, ARL15, ARL16, ARL2, ARL2-SNX15, ARL2BP, ARL3, ARL4A, ARL4D, ARL5A, ARL5B, ARL5C, ARL6, ARL6IP1, ARL6IP4, ARL6IP5, ARL6IP6, ARL8A, ARL8B, ARMC1, ARMC10,
ARMC12, ARMC2, ARMC5, ARMC6, ARMC7, ARMC8, ARMC9, ARMCX5, ARMCX5-GPRASP2, ARMCX6, ARMH1, ARMH3, ARNT, ARPC1A, ARPC1B, ARPC2, ARPC3, ARPC4, ARPC4-TTLL3, ARPC5, ARPC5L, ARPP19, ARRB1, ARRB2, ARRDC1,
ARRDC1-AS1, ARRDC2, ARRDC3, ARRDC4, ARSB, ARSK, ARSL, ART4, ARTN, ARV1, ARVCF, ASAH1, ASAH2B, ASAP1, ASB1, ASB16-AS1, ASB2, ASB3, ASB6, ASB7, ASB8, ASCC1, ASCC2, ASCC3, ASCL1,
ASF1A, ASF1B, ASH1L, ASH2L, ASL, ASNS, ASNSD1, ASPH, ASPHD1, ASPHD2, ASPM, ASPSCR1, ASRGL1, ASTE1, ASTL, ASXL1, ASXL2, ATAD1, ATAD2, ATAD2B, ATAD3A, ATAD3B, ATAD5, ATE1, ATF1,
ATF2, ATF3, ATF4, ATF5, ATF6, ATF6B, ATF7, ATF7IP, ATF7IP2, ATG10, ATG101, ATG12, ATG13, ATG14, ATG16L1, ATG16L2, ATG2A, ATG2B, ATG3, ATG4A, ATG4B, ATG4C, ATG4D, ATG5, ATG7,
ATG9A, ATIC, ATL1, ATL2, ATL3, ATM, ATMIN, ATN1, ATOH7, ATOSA, ATOSB, ATOX1, ATP10D, ATP11A, ATP11B, ATP13A1, ATP13A2, ATP1A1, ATP1A1-AS1, ATP1B1, ATP1B3, ATP2A1, ATP2A2, ATP2A3, ATP2B4,
ATP2C1, ATP5F1A, ATP5F1B, ATP5F1C, ATP5F1D, ATP5F1E, ATP5IF1, ATP5MC1, ATP5MC2, ATP5MC3, ATP5ME, ATP5MF, ATP5MF-PTCD1, ATP5MG, ATP5MJ, ATP5MK, ATP5PB, ATP5PD, ATP5PF, ATP5PO, ATP6AP1, ATP6AP2, ATP6V0A1, ATP6V0A2, ATP6V0B,
ATP6V0C, ATP6V0CP3, ATP6V0D1, ATP6V0E1, ATP6V0E2, ATP6V1A, ATP6V1B2, ATP6V1C1, ATP6V1D, ATP6V1E1, ATP6V1F, ATP6V1G1, ATP6V1G2, ATP6V1H, ATP7A, ATP7B, ATP8A1, ATP8B3, ATP9B, ATPAF1, ATPAF2, ATPSCKMT, ATR, ATRAID, ATRIP,
ATRN, ATRX, ATXN1, ATXN10, ATXN1L, ATXN2, ATXN2L, ATXN3, ATXN7L1, ATXN7L2, ATXN7L3B, AUH, AUNIP, AUP1, AURKA, AURKAIP1, AURKB, AUTS2, AVEN, AVL9, AVPI1, AVPR2, AXDND1, AXIN1, AXIN2,
AZI2, AZIN1, AZIN2, B2M, B3GALNT2, B3GALT4, B3GALT6, B3GAT2, B3GAT3, B3GLCT, B3GNT1, B3GNT2, B3GNT5, B3GNT7, B4GALT1, B4GALT2, B4GALT3, B4GALT4, B4GALT5, B4GALT6, B4GALT7, B9D1, B9D2, BABAM1, BABAM2,
BACC1, BAD, BAG1, BAG2, BAG3, BAG4, BAG5, BAHD1, BAIAP2, BAIAP2L1, BAIAP3, BAK1, BAMBI, BANF1, BANK1, BANP, BAP1, BARD1, BARHL1, BASP1, BASP1-AS1, BATF, BATF2, BATF3, BAX,
BAZ1A, BAZ1B, BAZ2A, BAZ2B, BBC3, BBIP1, BBLN, BBOF1, BBS1, BBS10, BBS12, BBS2, BBS4, BBS5, BBS7, BBS9, BBX, BCAP29, BCAP31, BCAR1, BCAR3, BCAS2, BCAS3, BCAS4, BCAT1,
BCAT2, BCCIP, BCDIN3D, BCKDHA, BCKDHB, BCKDK, BCL10, BCL11A, BCL2, BCL2A1, BCL2L1, BCL2L10, BCL2L11, BCL2L12, BCL2L13, BCL2L2, BCL2L2-PABPN1, BCL3, BCL6, BCL6B, BCL7B, BCL7C, BCL9L, BCLAF1, BCOR,
BCR, BCRP2, BCS1L, BDH2, BDNF-AS, BDP1, BECN1, BEND3, BEND6, BEST4, BET1, BET1L, BFAR, BHLHE22, BHLHE40, BHLHE41, BICD1, BICD2, BICDL1, BICDL3P, BICRA, BIN1, BIN2, BIN3, BIRC2,
BIRC3, BIRC5, BIRC6, BIVM, BKGD, BLCAP, BLK, BLM, BLMH, BLNK, BLOC1S1, BLOC1S1-RDH5, BLOC1S2, BLOC1S3, BLOC1S4, BLOC1S5, BLOC1S5-TXNDC5, BLOC1S6, BLTP2, BLTP3A, BLTP3B, BLVRA, BLVRB, BLZF1, BMAL1,
BMAL2, BMF, BMI1, BMP1, BMP2K, BMP8A, BMP8B, BMPR1A, BMPR2, BMS1, BMS1P4, BNIP1, BNIP2, BNIP3, BNIP3L, BOD1, BOD1L1, BOLA1, BOLA3, BOLA3-DT, BOP1, BORA, BORCS5, BORCS6, BORCS7,
BORCS7-ASMT, BORCS8, BORCS8-MEF2B, BPGM, BPHL, BPNT1, BPNT2, BPTF, BRAF, BRAP, BRAT1, BRCA1, BRCA2, BRCC3, BRD1, BRD10, BRD3, BRD3OS, BRD7, BRD8, BRD9, BRF2, BRI3, BRI3BP, BRIP1,
BRIX1, BRK1, BRME1, BRMS1, BRMS1L, BROX, BRPF1, BRPF3, BRWD1, BRWD1-AS1, BRWD3, BSCL2, BSDC1, BSG, BSND, BST2, BTAF1, BTBD1, BTBD10, BTBD19, BTBD2, BTBD3, BTBD6, BTBD7, BTBD9,
BTD, BTF3, BTF3L4, BTG1, BTG2, BTG3, BTK, BTLA, BTN1A1, BTN2A1, BTN2A2, BTN3A1, BTN3A2, BTN3A3, BTRC, BUB1, BUB1B, BUB3, BUD13, BUD23, BUD31, BYSL, BZW1, BZW2, C10orf62,
C10orf71, C10orf88, C10orf95, C11orf24, C11ORF48, C11orf58, C11orf65, C11orf68, C11orf71, C11orf91, C12orf42, C12orf43, C12orf57, C12orf60, C12orf75, C14orf119, C14orf93, C15orf40, C15orf61, C16orf46, C16orf54, C16orf86, C16orf95, C17orf100, C17orf58,
C17orf75, C18ORF21, C18orf32, C18orf54, C19orf12, C19orf25, C19orf44, C19orf47, C19orf48P, C19orf53, C19orf73, C1D, C1GALT1, C1GALT1C1, C1orf115, C1orf122, C1orf159, C1orf174, C1orf198, C1orf216, C1orf220, C1orf226, C1orf35, C1orf50, C1orf52,
C1orf53, C1orf56, C1orf74, C1QBP, C1QC, C1QL1, C1QL4, C1QTNF6, C1R, C1RL, C1RL-AS1, C1S, C20orf141, C20orf144, C20orf203, C20orf204, C20orf96, C21orf58, C21orf91, C21orf91-OT1, C22orf23, C22orf39, C22orf46P, C2CD2L, C2CD3,
C2CD4D, C2CD5, C2orf15, C2orf42, C2orf68, C2orf69, C2orf76, C3orf18, C3orf38, C3orf49, C3orf52, C3orf62, C4BPA, C4BPB, C4orf33, C4orf36, C4orf46, C5AR1, C5orf15, C5orf22, C5orf24, C5orf34, C5orf52, C5orf63, C6orf120,
C6orf52, C6orf62, C6orf89, C7orf25, C8G, C8orf44, C8orf44-SGK3, C8orf58, C8orf76, C8orf82, C9orf163, C9orf40, C9orf43, C9orf72, C9orf78, C9orf85, CA11, CA13, CA2, CA5B, CA5BP1, CA9, CAAP1, CAB39, CAB39L,
CABIN1, CABLES1, CABLES2, CACFD1, CACNA1E, CACNA1S, CACNA2D1, CACNB1, CACNB3, CACTIN, CACUL1, CACYBP, CAD, CADM2, CADPS2, CAGE1, CAHM, CALB2, CALCOCO1, CALCOCO2, CALCRL, CALD1, CALHM2, CALHM6, CALM1,
CALM2, CALM3, CALR, CALR3, CALU, CAMK1D, CAMK2D, CAMK4, CAMKK1, CAMKK2, CAMKMT, CAMLG, CAMSAP1, CAMSAP2, CAMTA1, CAMTA2, CAND1, CANT1, CANX, CAP1, CAPN1, CAPN10, CAPN14, CAPN15, CAPN5,
CAPN7, CAPNS1, CAPRIN1, CAPRIN2, CAPS2, CAPZA1, CAPZA2, CAPZB, CARD11, CARD16, CARD19, CARD8, CARD8-AS1, CARF, CARHSP1, CARINH, CARM1, CARMIL1, CARMIL2, CARMIL3, CARNMT1, CARS1, CARS2, CASC2, CASC3,
CASD1, CASKIN2, CASP10, CASP12, CASP2, CASP3, CASP4, CASP6, CASP7, CASP8, CASP8AP2, CASP9, CAST, CASTOR1, CASTOR3P, CAT, CATSPER2P1, CATSPERD, CATSPERE, CATSPERG, CATSPERZ, CAV1, CAV2, CAVIN3, CBFA2T2,
CBFA2T3, CBFB, CBL, CBLB, CBLL1, CBLN3, CBR3, CBR4, CBX1, CBX3, CBX3P2, CBX4, CBX5, CBX6, CBX7, CBX8, CBY1, CBY2, CC2D1A, CC2D1B, CC2D2B, CCAR1, CCAR2, CCDC102A, CCDC102B,
CCDC106, CCDC107, CCDC110, CCDC117, CCDC12, CCDC121, CCDC122, CCDC124, CCDC126, CCDC127, CCDC13, CCDC134, CCDC137, CCDC138, CCDC14, CCDC141, CCDC142, CCDC144BP, CCDC146, CCDC148, CCDC149, CCDC15, CCDC150, CCDC157, CCDC159,
CCDC163, CCDC167, CCDC171, CCDC174, CCDC175, CCDC18, CCDC186, CCDC191, CCDC24, CCDC25, CCDC28A, CCDC28B, CCDC32, CCDC34, CCDC38, CCDC42, CCDC43, CCDC47, CCDC50, CCDC51, CCDC57, CCDC59, CCDC6, CCDC61, CCDC66,
CCDC68, CCDC69, CCDC7, CCDC71, CCDC71L, CCDC74A, CCDC77, CCDC78, CCDC80, CCDC82, CCDC83, CCDC85A, CCDC85B, CCDC85C, CCDC86, CCDC87, CCDC88A, CCDC88B, CCDC88C, CCDC9, CCDC90B, CCDC92, CCDC93, CCDC97, CCL1,
CCL2, CCL22, CCL27, CCL3, CCL5, CCM2, CCN3, CCNA2, CCNB1, CCNB1IP1, CCNB2, CCNC, CCND2, CCND3, CCNDBP1, CCNE1, CCNE2, CCNF, CCNG1, CCNG2, CCNH, CCNI, CCNI2, CCNJ, CCNK,
CCNL1, CCNL2, CCNP, CCNT1, CCNT2, CCNYL1, CCP110, CCPG1, CCR10, CCR7, CCR8, CCS, CCSAP, CCSER2, CCT2, CCT3, CCT4, CCT5, CCT6A, CCT6A2P, CCT6A3P, CCT6B, CCT7, CCT8, CD101,
CD109, CD160, CD164, CD19, CD1B, CD22, CD226, CD244, CD27, CD274, CD276, CD28, CD2AP, CD2BP2, CD300A, CD300LG, CD302, CD320, CD33, CD37, CD38, CD40, CD44, CD46, CD47,
CD48, CD52, CD53, CD55, CD58, CD59, CD6, CD63, CD68, CD69, CD70, CD72, CD74, CD79A, CD79B, CD80, CD81, CD82, CD83, CD86, CD8A, CD99P1, CDADC1, CDAN1, CDC123,
CDC14A, CDC20, CDC20B, CDC23, CDC25A, CDC25B, CDC25C, CDC26, CDC27, CDC34, CDC37, CDC37L1, CDC40, CDC42, CDC42BPG, CDC42EP2, CDC42EP3, CDC42EP4, CDC42SE1, CDC42SE2, CDC45, CDC50A, CDC5L, CDC6, CDC7,
CDC73, CDCA2, CDCA3, CDCA4, CDCA5, CDCA7, CDCA7L, CDCA8, CDH12, CDH15, CDH24, CDHR2, CDIN1, CDIP1, CDIPT, CDK1, CDK10, CDK11A, CDK11B, CDK12, CDK13, CDK14, CDK16, CDK17, CDK19,
CDK2, CDK2AP1, CDK2AP2, CDK4, CDK5, CDK5R1, CDK5RAP1, CDK5RAP2, CDK5RAP3, CDK6, CDK7, CDK8, CDK9, CDKAL1, CDKL1, CDKL2, CDKL3, CDKL4, CDKL5, CDKN1A, CDKN1B, CDKN1C, CDKN2A, CDKN2AIP, CDKN2B,
CDKN2B-AS1, CDKN2C, CDKN2D, CDKN3, CDNF, CDON, CDPF1, CDR1, CDR2, CDR2L, CDS2, CDT1, CDV3, CEACAM1, CEACAM5, CEACAM8, CEBPB, CEBPD, CEBPE, CEBPG, CEBPZ, CECR7, CELF1, CELF3, CELF6,
CELSR3, CEMIP2, CEMP1, CENATAC, CENPA, CENPB, CENPC, CENPE, CENPF, CENPH, CENPI, CENPK, CENPL, CENPM, CENPN, CENPO, CENPP, CENPQ, CENPS, CENPS-CORT, CENPT, CENPU, CENPV, CENPW, CEP104,
CEP120, CEP126, CEP131, CEP135, CEP152, CEP162, CEP164, CEP170, CEP19, CEP192, CEP20, CEP250, CEP290, CEP295, CEP350, CEP41, CEP43, CEP44, CEP55, CEP57, CEP57L1, CEP63, CEP68, CEP70, CEP72,
CEP76, CEP78, CEP83, CEP85, CEP85L, CEP89, CEP95, CEP97, CEPT1, CERCAM, CERS4, CERS5, CERS6, CERT1, CES2, CETN2, CETN3, CETN4P, CFAP119, CFAP126, CFAP184, CFAP20, CFAP206, CFAP20DC, CFAP210,
CFAP263, CFAP276, CFAP298, CFAP36, CFAP410, CFAP418, CFAP43, CFAP52, CFAP53, CFAP57, CFAP58, CFAP61, CFAP68, CFAP69, CFAP70, CFAP92, CFAP97, CFAP97D1, CFDP1, CFL1, CFL1P1, CFL2, CFLAR, CFLAR-AS1, CFP,
CGAS, CGGBP1, CGRRF1, CHAC1, CHAC2, CHAF1A, CHAF1B, CHAT, CHCHD1, CHCHD10, CHCHD2, CHCHD3, CHCHD4, CHCHD5, CHCHD6, CHCHD7, CHCT1, CHD1, CHD1L, CHD2, CHD3, CHD4, CHD6, CHD7, CHD8,
CHD9, CHDH, CHEK1, CHEK2, CHERP, CHIC1, CHIC2, CHKA, CHLSN, CHMP1A, CHMP1B, CHMP2B, CHMP3, CHMP4A, CHMP4B, CHMP5, CHMP6, CHMP7, CHORDC1, CHP1, CHPF, CHPF2, CHPT1, CHRAC1, CHRD,
CHRNA5, CHRNA6, CHRNA9, CHST10, CHST11, CHST12, CHST13, CHST15, CHST2, CHST7, CHSY1, CHSY3, CHTF18, CHTF8, CHTOP, CHUK, CHURC1, CHURC1-FNTB, CIAO1, CIAO2A, CIAO2B, CIAO3, CIAPIN1, CIART, CIB1,
CIB2, CIC, CIDEB, CIDECP1, CIITA, CILK1, CIMAP1B, CIMAP3, CIMIP5, CINP, CIP2A, CIPC, CIRBP, CIRBP-AS1, CIRSR, CISD1, CISD2, CISD3, CISH, CIT, CITED2, CITED4, CIZ1, CKAP2, CKAP2L,
CKAP4, CKAP5, CKB, CKLF, CKLF-CMTM1, CKS1B, CKS2, CLASP1, CLASP2, CLASRP, CLBA1, CLCC1, CLCF1, CLCN2, CLCN3, CLCN5, CLCN6, CLCN7, CLDN1, CLDN12, CLDN23, CLDND1, CLDND2, CLEC11A, CLEC16A,
CLEC17A, CLEC2D, CLEC6A, CLEC9A, CLECL1, CLHC1, CLIC2, CLIC4, CLIC6, CLINT1, CLIP1, CLIP2, CLIP4, CLK1, CLK2, CLK4, CLMN, CLN3, CLN5, CLN6, CLN8, CLNK, CLNS1A, CLOCK, CLP1,
CLPB, CLPP, CLPTM1, CLPTM1L, CLPX, CLSPN, CLSTN1, CLTA, CLTB, CLTC, CLTCL1, CLUH, CLUHP3, CLYBL, CMAHP, CMAS, CMC1, CMC2, CMC4, CMIP, CMPK1, CMPK2, CMSS1, CMTM3, CMTM4,
CMTM6, CMTR1, CMTR2, CNBP, CNDP2, CNEP1R1, CNIH1, CNIH4, CNN2, CNN3, CNNM2, CNNM3, CNNM4, CNOT1, CNOT10, CNOT11, CNOT12, CNOT2, CNOT3, CNOT4, CNOT6, CNOT6L, CNOT7, CNOT8, CNOT9,
CNP, CNPPD1, CNPY2, CNPY3, CNPY4, CNR1, CNR2, CNST, CNTD1, CNTFR, CNTNAP1, CNTROB, COA1, COA3, COA4, COA5, COA6, COA7, COA8, COASY, COG1, COG2, COG3, COG4, COG5,
COG6, COG7, COG8, COIL, COL14A1, COL16A1, COL19A1, COL1A1, COL20A1, COL22A1, COL26A1, COL6A4P1, COL8A2, COL9A2, COLGALT1, COMMD1, COMMD10, COMMD2, COMMD3, COMMD3-BMI1, COMMD4, COMMD6, COMMD8, COMMD9, COMT,
COMTD1, COP1, COPA, COPB1, COPB2, COPE, COPG1, COPG2, COPRS, COPS2, COPS3, COPS4, COPS5, COPS6, COPS7A, COPS7B, COPS8, COPS9, COPZ1, COPZ2, COQ10A, COQ10B, COQ2, COQ3, COQ4,
COQ5, COQ6, COQ7, COQ8A, COQ8B, COQ9, CORIN, CORO1A, CORO1B, CORO1C, CORO6, CORO7, CORO7-PAM16, COTL1, COX10, COX11, COX14, COX15, COX16, COX17, COX18, COX19, COX20, COX4I1, COX5A,
COX5B, COX6A1, COX6B1, COX6C, COX7A2, COX7A2L, COX7B, COX7C, COX8A, COXFA4, COXFA4L2, COXFA4L3, CPA2, CPAP, CPD, CPEB2, CPEB3, CPEB4, CPED1, CPLANE1, CPLANE2, CPNE1, CPNE4, CPNE7, CPNE8,
CPOX, CPPED1, CPQ, CPS1, CPSF1, CPSF2, CPSF3, CPSF4, CPSF6, CPSF7, CPT2, CPTP, CR1, CR1L, CR2, CRACR2A, CRACR2B, CRADD, CRAT, CRB2, CRBN, CRCP, CREB1, CREB3, CREB3L2,
CREB3L4, CREBBP, CREBL2, CREBRF, CREBZF, CREG1, CRELD1, CRELD2, CREM, CRH, CRIP1, CRIP3, CRIPT, CRK, CRKL, CRLF2, CRLF3, CRLS1, CRNDE, CROT, CRTAP, CRTC1, CRTC2, CRTC3, CRY1,
CRY2, CRYBB2P1, CRYBG1, CRYL1, CRYM, CRYZ, CRYZL1, CS, CSAD, CSDE1, CSE1L, CSF1, CSF2RB, CSF3, CSGALNACT2, CSK, CSKMT, CSMD3, CSNK1A1, CSNK1D, CSNK1E, CSNK1G1, CSNK1G2, CSNK1G3, CSNK2A1,
CSNK2A2, CSPP1, CSRNP1, CSRNP2, CSRP1, CSRP2, CST3, CST9, CSTB, CSTF1, CSTF2, CSTF2T, CSTF3, CSTPP1, CT83, CTBP1, CTBP1-DT, CTBS, CTC1, CTCF, CTDNEP1, CTDP1, CTDSP1, CTDSP2, CTDSPL2,
CTF1, CTH, CTHRC1, CTIF, CTNNA1, CTNNAL1, CTNNB1, CTNNBIP1, CTNNBL1, CTNND1, CTNS, CTPS1, CTR9, CTRB2, CTSA, CTSB, CTSC, CTSD, CTSH, CTSO, CTSS, CTSV, CTSZ, CTTN, CTTNBP2NL,
CTU1, CTU2, CTXN2, CUEDC1, CUEDC2, CUL1, CUL2, CUL3, CUL4A, CUL5, CUL7, CUL9, CUTA, CUTC, CUX1, CWC15, CWC22, CWC25, CWC27, CWF19L1, CWF19L2, CXCL12, CXCL2, CXCL9, CXCR4,
CXCR5, CXorf38, CXorf58, CXXC1, CXXC4, CXXC5, CYB561, CYB561A3, CYB561D1, CYB561D2, CYB5A, CYB5B, CYB5D1, CYB5D2, CYB5R1, CYB5R2, CYB5R3, CYB5R4, CYB5R5, CYBA, CYBC1, CYBRD1, CYC1, CYCS, CYFIP1,
CYFIP2, CYLD, CYP1B1, CYP20A1, CYP2R1, CYP2U1, CYP46A1, CYP4V2, CYP51A1, CYP7B1, CYREN, CYRIA, CYRIB, CYS1, CYSRT1, CYSTM1, CYTH1, CYTH2, CYTH3, CYTH4, CYTIP, CYTOR, CZIB, D2HGDH, DAAM1,
DAB2, DACT1, DACT3, DAD1, DAG1, DAGLA, DAGLB, DALRD3, DANCR, DAO, DAP, DAP3, DAPK1, DAPK3, DAPP1, DARS1, DARS2, DAZAP1, DAZAP2, DBF4, DBF4B, DBI, DBIL5P, DBNL, DBP,
DBR1, DBT, DCAF1, DCAF10, DCAF11, DCAF12, DCAF13, DCAF15, DCAF16, DCAF17, DCAF4, DCAF5, DCAF6, DCAF7, DCAF8, DCAKD, DCBLD1, DCBLD2, DCDC1, DCK, DCLRE1A, DCLRE1B, DCLRE1C, DCP1A, DCP1B,
DCP2, DCPH1, DCPS, DCTD, DCTN1, DCTN2, DCTN3, DCTN4, DCTN5, DCTN6, DCTPP1, DCUN1D1, DCUN1D2, DCUN1D3, DCUN1D4, DCUN1D5, DCXR, DDA1, DDAH1, DDAH2, DDB1, DDB2, DDHD1, DDHD2, DDI2,
DDIAS, DDIT3, DDIT4, DDN, DDOST, DDR2, DDRGK1, DDX1, DDX10, DDX11, DDX11L2, DDX17, DDX18, DDX19A, DDX19B, DDX20, DDX21, DDX23, DDX24, DDX25, DDX27, DDX28, DDX31, DDX39A, DDX39B,
DDX3X, DDX41, DDX42, DDX43, DDX46, DDX47, DDX49, DDX5, DDX50, DDX51, DDX52, DDX54, DDX55, DDX56, DDX59, DDX6, DDX60, DDX60L, DEAF1, DECR1, DECR2, DEDD, DEDD2, DEF6, DEGS1,
DEK, DELE1, DEMA1, DENND10, DENND10P1, DENND11, DENND1A, DENND1B, DENND1C, DENND2B, DENND2C, DENND2D, DENND3, DENND4A, DENND4B, DENND5A, DENND5B, DENND6A, DENND6B, DENR, DEPDC1, DEPDC1B, DEPDC4, DEPDC5, DEPDC7,
DEPP1, DEPTOR, DERA, DERL1, DERL2, DERL3, DES, DESI1, DESI2, DET1, DEXI, DFFA, DFFB, DGAT1, DGAT2, DGCR2, DGCR5, DGCR6, DGCR6L, DGCR8, DGKA, DGKD, DGKE, DGKH, DGLUCY,
DGUOK, DHCR24, DHCR7, DHDDS, DHDH, DHFR, DHFR2, DHODH, DHPS, DHRS1, DHRS11, DHRS12, DHRS13, DHRS4, DHRS4-AS1, DHRS4L1, DHRS7, DHRS7B, DHRSX, DHTKD1, DHX15, DHX29, DHX30, DHX33, DHX34,
DHX35, DHX36, DHX37, DHX38, DHX40, DHX57, DHX58, DHX8, DHX9, DIABLO, DIAPH1, DIAPH3, DICER1, DICER1-AS1, DIDO1, DIMT1, DIP2A, DIP2B, DIPK1A, DIPK2A, DIS3, DIS3L, DIS3L2, DISP1, DISP2,
DKC1, DKKL1, DLAT, DLD, DLEC1, DLEU1, DLEU2, DLG1, DLG2, DLG4, DLGAP1, DLGAP5, DLK2, DLL1, DLL3, DLL4, DLST, DLX1, DLX2, DLX3, DMAC1, DMAC2, DMAC2L, DMAP1, DMC1,
DMTF1, DMTN, DMWD, DMXL1, DMXL2, DNA2, DNAAF1, DNAAF11, DNAAF19, DNAAF2, DNAAF3, DNAAF4-CCPG1, DNAAF5, DNAAF6, DNAAF8, DNAH1, DNAH10, DNAH14, DNAH3, DNAH7, DNAI1, DNAI7, DNAJA1, DNAJA2, DNAJA3,
DNAJB1, DNAJB11, DNAJB12, DNAJB13, DNAJB14, DNAJB2, DNAJB4, DNAJB5, DNAJB6, DNAJB9, DNAJC1, DNAJC10, DNAJC11, DNAJC13, DNAJC14, DNAJC15, DNAJC16, DNAJC17, DNAJC18, DNAJC19, DNAJC2, DNAJC21, DNAJC22, DNAJC24, DNAJC25,
DNAJC25-GNG10, DNAJC27, DNAJC27-AS1, DNAJC28, DNAJC3, DNAJC30, DNAJC4, DNAJC5, DNAJC6, DNAJC7, DNAJC8, DNAJC9, DNAJC9-AS1, DNAL1, DNASE1L1, DNASE1L3, DNASE2, DNLZ, DNM1, DNM1L, DNM2, DNM3, DNMBP, DNMT1, DNMT3A,
DNPEP, DNPH1, DNTTIP1, DNTTIP2, DOC2GP, DOCK10, DOCK11, DOCK2, DOCK4, DOCK6, DOCK7, DOCK8, DOCK8-AS1, DOCK9, DOHH, DOK1, DOK2, DOK3, DOLK, DOLPP1, DONSON, DOP1A, DORIP1, DOT1L, DPAGT1,
DPCD, DPF2, DPF3, DPH1, DPH3, DPH5, DPH6, DPH7, DPM1, DPM2, DPM3, DPP3, DPP4, DPP7, DPP8, DPP9, DPY19L1, DPY19L3, DPY19L4, DPY30, DPYD, DPYSL5, DR1, DRAM1, DRAM2,
DRAP1, DRC10, DRC12, DRC2, DRC3, DRC8, DRC9, DRG1, DRG2, DROSHA, DSCC1, DSCR9, DSE, DSEL, DSG2, DSN1, DSTN, DSTYK, DTD1, DTD2, DTL, DTNA, DTNB, DTNBP1, DTWD1,
DTWD2, DTX1, DTX3, DTX3L, DTX4, DTYMK, DUS1L, DUS2, DUS3L, DUS4L, DUSP1, DUSP10, DUSP11, DUSP12, DUSP13B, DUSP14, DUSP15, DUSP16, DUSP18, DUSP19, DUSP2, DUSP22, DUSP23, DUSP28, DUSP3,
DUSP4, DUSP5, DUSP7, DUT, DVL1, DVL2, DVL3, DXO, DYM, DYNC1H1, DYNC1I2, DYNC1LI1, DYNC1LI2, DYNC2H1, DYNC2LI1, DYNLL1, DYNLL2, DYNLRB1, DYNLRB2, DYNLT1, DYNLT2, DYNLT2B, DYNLT3, DYNLT4, DYRK1A,
DYRK1B, DYRK2, DYRK3, DZANK1, DZIP3, E2F1, E2F2, E2F3, E2F4, E2F5, E2F6, E2F7, E2F8, E4F1, EAF1, EAF2, EAPP, EARS2, EBAG9, EBF1, EBI3, EBNA1BP2, EBP, EBPL, ECD,
ECE1, ECE2, ECH1, ECHDC1, ECHDC2, ECI1, ECI2, ECPAS, ECSIT, EDA2R, EDC3, EDC4, EDEM1, EDEM2, EDEM3, EDF1, EDN1, EDN2, EDRF1, EEA1, EED, EEF1A1, EEF1AKMT1, EEF1AKMT2, EEF1AKMT3,
EEF1B2, EEF1D, EEF1E1, EEF1E1-BLOC1S5, EEF1G, EEF2, EEF2K, EEF2KMT, EEFSEC, EEIG1, EEIG2, EEPD1, EFCAB10, EFCAB11, EFCAB12, EFCAB13, EFCAB14, EFCAB6, EFCAB7, EFEMP2, EFHC1, EFHD1, EFHD2, EFL1, EFNA4,
EFNA5, EFNB1, EFNB2, EFR3A, EFR3B, EFTUD2, EGFEM1P, EGLN2, EGLN3, EGOT, EGR1, EGR2, EGR3, EHBP1L1, EHD1, EHD3, EHD4, EHHADH, EHMT1, EI24, EID1, EID2, EID2B, EID3, EIF1,
EIF1AD, EIF1AX, EIF1B, EIF2A, EIF2AK1, EIF2AK2, EIF2AK3, EIF2AK4, EIF2B1, EIF2B2, EIF2B3, EIF2B4, EIF2B5, EIF2D, EIF2S1, EIF2S2, EIF2S3, EIF3A, EIF3B, EIF3D, EIF3E, EIF3F, EIF3G, EIF3H, EIF3I
